Transcription factor: NR3C2 (nuclear receptor subfamily 3 group C member 2)
Species: Homo sapiens
Database: ChEA3 tissue library, muscle
Content: genes co-expressed with the factor in samples of this tissue

Co-expressed genes (300):
PPP2R3A, TXLNB, USP13, MYPN, ESR1, ZBTB44, PPM1A, MYOM2, KLHL31, NEU3, KIF1B, VWA8, CLASP2, PPP1R3A, RNF144B, NR1D2, PATJ, ZYG11B, ANO5, LMOD2, ATP8A1, SOS2, FBXO40, USP24, CPEB3,
PRKAA2, RMND5A, MTUS1, CIPC, UBR3, EXOC6, BICRAL, RPS6KA3, PPARA, MYBPC1, AC013461.1, MTMR10, KPNA4, PLCL2, LIMCH1, TBX15, PCBD2, THRB, BCL2, NDUFS1, HLF, PYGO1, DTNA, B3GALNT2, SAR1B,
PDE4DIP, SLC7A2, USF3, KIAA0408, SMARCA2, SLCO5A1, MYOT, LMOD3, ASB14, ATP1A2, TMCC1, FHIP1A, CEP68, PTPN4, SFMBT1, TENT5C, ASB11, REV1, DAPK2, ADCY2, MTMR3, CACNA1S, USP25, PCMTD1, ZNF41,
PRKCQ, GCFC2, APPL1, PLCL1, NRAP, LRRC2, MBNL1, DPP8, PAIP2B, KALRN, KAT2B, CMYA5, NEB, GHR, ZFP3, ZNF33A, XK, TRDN, MPP7, KBTBD12, SATB1, UBR2, FSD2, PLA2G4C, ENAM,
MIA2, TDRD3, RP11-766F14.2, SIX4, C1orf21, ZXDA, SVIL, PDLIM3, GPD1L, PTGR3, PER3, CLASP1, CA3, FOXN3, DDI2, GTF2IRD2B, RASGRP3, FBXW7, SOX6, FEM1A, CDKAL1, AMPD1, SRL, ITGB6, RRAGD,
SESN1, FILIP1L, FBXO34, EPHB1, FAM185A, FHL1, SPPL2A, TAPT1, HERC1, SLC49A4, BOLL, CASQ1, USO1, RALGAPA2, PDE7A, CEP85, CUL5, TMLHE, SETBP1, SLC9A2, LONRF2, PCM1, HOMER2, TPM3, TNKS2,
CACNA2D1, CLCN4, MRPS30, CNOT4, CCSER2, FGGY, UBE2G1, GPHN, ZFYVE9, AQP4, F8, PKIA, FXR1, TBC1D4, RCOR3, EPM2A, RBL1, LRRC30, DENND2C, USP38, SLC20A2, TMEM131L, HECTD1, KLHL41, LRRC39,
KIAA0232, ANKRD39, KLHL33, UBE3A, MYOM3, PER2, LGALSL, NUDT3, AFF1, NEK10, MAP2K6, ASB4, NAA30, C10orf71, PHTF2, ABCB4, CUL4A, RBFOX1, CLPX, CH17-472G23.4, CAB39, ADRB2, EYA4, CFL2, ASB8,
RPP14, SYNJ2BP, KLHL24, ZNF25, AGL, NAA50, ANK2, EGF, CAMK2G, BRD10, COQ7, FAF1, TRMT2B, SGCG, TMEM38B, NXPE3, SP4, AMY2B, HSDL2, DIS3L, TACC2, FAM13C, PTPRB, ACSS1, NFIA,
PYGM, CLIC5, ACOX1, ZC3H6, N4BP2L2, ATG14, MAP4, USP15, JPH1, SIM1, ROCK2, KBTBD2, CAMK2A, CLIP1, PM20D2, PFKM, PRKAR2A, MYLIP, AKAP19, AHCYL2, USP47, ZXDC, PRKG1, VPS13D, ENPP4,
ANKRD40, FBXL17, KPNA3, DCAF6, UNC13B, DMD, SLC8A3, ELF2, AKAP6, AOPEP, VSIG10, PTPN3, CECR2, MAF, MYOZ1, PIK3C2B, OTUD4, BKGD, COQ8A, CD36, MEF2C, APOBEC2, ZBTB18, FOXJ3, PPARGC1B,
PPM1L, TRAK1, GIMAP8, ALDH6A1, DGLUCY, SSH2, PRKN, FAN1, FBXO3, RPL3L, DEPTOR, OTUD7B, ETFBKMT, CAND2, EMCN, WWP1, PPP3CC, KLHL27, GUF1, KIF13A, NT5C1A, DNAJC16, CAVIN4, EEF2K, TRIM72
